Organism: Homo sapiens
Source: Harmonizome dataset CCLE Cell Line Gene Expression Profiles
Set type: cell line
Association: gene-cell line associations by differential expression of gene across cell lines
Measurement: gene expression by microarray

High expression (213):
CNTD1, CRACDL, ZCWPW1, FLJ35816, NEFH, SDR16C5, OR3A1, GALNT12, IL37, TAF7L, IL36R, LOC375196, MORC2, DNAH2, UFSP1, KBTBD12, OR1J2, TNNC2, ISCA2, LINC01618, SMPDL3B, NPC2, CBX6, SPDYA, LLPH,
CCM2, EGFLAM-AS2, OXT, COX6A2, LOC441025, DUSP7, OR3A2, CAPZA3, NR3C2, TDRD10, SACK1A, ASCL3, SLC16A8, TRIM59, ZPBP2, BSPRY, LOC100505841, HOPX, SNTN, RABGEF1, PRDM7, LOC285627, P2RY4, TCP11, KLHL34,
DNAJC27-AS1, PFN4, MEI1, MYD88, LOC100506371, LHX6, TIPARP-AS1, DNAJC25, C1QTNF4, RNF212, LINC00475, SOAT1, NAGA, FCN3, RNF32-DT, FBXL14, CXCL17, TRMT44, LOC286359, SPSB2, INGX, EPHX3, ABCA17P, KRTAP4-5, OR5J2,
SF3B6, NRK, NAPSA, F9, TMCC1, DYDC1, ADGRE5, LINC00588, KLC3, FOXE1, ARPC5L, CILP2, ZNF541, HYAL4, LOC340357, MGLL, SLIT2-IT1, BTC, CACUL1, GMFB, TTC39A, LINC00313, CIB4, UTF1, JOSD1,
HSPA6, MSH4, DFFA, DHX32, ZNF665, TAS2R40, DPP9, TGM7, LRRTM1, PRR18, STAG3, IGFBP1, DNAH5, ALPK3, CDC20B, SYNDIG1L, C17orf67, OR2F2, DISC1, MS4A5, DNAJB1, MAPKAPK3, NIBAN2, NSUN7, CRYBA1,
HTR3A, ZER1, SLC1A7, NAMPT, MAPKAP1, NPTX2, HCG4, SHE, LOC100507054, MIGA2, IDS, MST1R, TACR2, LOC100507642, SLCO1B3, LIM2, UBC, SFTPB, CCK, CAPN2, ADGRF5, LOC100506325, STEAP4, TBXT, DNAJC30,
TRAV17, C22orf42, ZFR2, MBOAT2, SHC3, FPGS, PLAU, RFPL1S, PSTK, NANOS1, MET, FN3K, LPO, CDSN, LOC728730, RPL13P5, CCDC71L, TTC9, SAA3P, HPYR1, CD55, DRC2, UPP1, GNG13, OCIAD2,
CPM, TRAV26-2, KRABD1, TMEM43, MAJIN, TMC5, PSG3, F13B, CCT5, OR51I1, SEMA3B, ESAM, TMBIM4, GMPPB, MAGIX, LOC100507351, PAWR, ERRFI1, HTR1D, VAC14, CRYBG3, VRK2, ZFAND2A, CCN3, EEIG1,
NDUFAF3, FBP1, STYXL1, FLJ23867, CHMP2B, ST6GALNAC5, VCL, ROS1, TSGA10, ORMDL2, SYNGR3, LOC146513, PNMA3

Low expression (272):
VPS36, ARGLU1, MRPS26, SAP30L, RBM10, RALGAPB, CDK8, MTMR10, ALG5, ZCCHC3, POLR3F, XRN2, USP8, KBTBD4, PA2G4, IBA57, SLC9D1, ITPA, CRLS1, SPCS2, LSM14A, DCTN4, SNX5, KMT5B, HDDC2,
RSAD1, PARP16, SMIM26, NAPB, STK11IP, TBC1D20, TTC31, RCBTB1, FASTKD5, ZNF24, SPATS2, SNRPB2, SENP3, DELE1, ZNF337, TDRD3, GRPEL2, PTPRA, AP5S1, MFAP3, SBF2, UPF3A, GABPA, MRPL27, JAKMIP2,
RBM8A, PHF21A, RBP2, MAVS, KBTBD6, TRMT6, MDM4, HDHD2, FUBP1, ZNF300P1, FIBP, TSLIG3B, PEX11B, SPAST, PGBD1, DNPH1, TTC41P, ZNF689, AAAS, NDUFAF5, CUTA, SPPL2A, COMMD10, WBP4, TAF11,
ATRN, GATD3, CUL4A, C6orf62, RPL27A, MGME1, PCID2, SUCLA2, MRPS31, CSNK2A1, COPS5, RFXAP, ING5, AKAP11, PET117, SRSF6, RAP2A, IGSF5, EIF2S2, LOC400654, CTR9, ABHD16A, ELP5, MATR3, CDC16,
DEAF1, NDRG3, UBR2, ZBTB3, DYM, NCBP3, IK, MIPEP, RTEL1-TNFRSF6B, CC2D2A, ZNF343, MYCBP2, PDS5B, PIGU, IL2, TMEM230, PKIG, AMBRA1, ZNF236, MORF4L1, CLINT1, KAT5, CCNG1, IDO2, SPG21,
MCM3AP, LILRA4, ARL3, MRPL23, PDCD7, DEDD, METTL3, PPOX, GNL1, THSD7B, PIGO, SLC60A2, C16orf86, IDH3B, SMAD2, VARS2, DDT, OBI1, PIBF1, TM9SF2, SNRPE, COMMD6, TMEM258, ARNT, JMJD7,
CDK15, RBM26, TTPA, EFHC1, SMARCE1, PEMT, FRY-AS1, AGBL5, KCMF1, ACAA2, GINS1, GZF1, CRNKL1, ARHGEF7, LINC01963, PAQR6, ZMYM2, CDADC1, RNF170, MAP4K2, CPSF7, MAP2K5, TRPM5, POLR2G, EHMT2,
LINC00294, PGS1, HTN1, PAN3, TMEM50B, NUFIP1, IPO5, MED8, PSMF1, ATP5MC1, PRP4K, FAM8A1, THG1L, MZT1, COLQ, GM2A, TBC1D7, LOC400940, ANKRD13D, LOC253044, HNRNPD, DPF2, CHSY1, LOC91450, HSD17B4,
FAM218A, PLPP7, OOSP2, ATP5MC2, SSR1, NSFL1C, CTDP1, ELP2, TRIM13, SERPINB3, PCBP2, ADAMTS19, WHR1, RAB11A, ESD, IFI35, NAXD, MED12, H2BW2, UBXN1, MED4, CCDC167, ELP3, LRTM2, APBB3,
ATP5PF, PANK2, KAT14, ZNF318, CCDC34, LOC100507600, RBM4B, TSPYL3, POMP, SESN1, MTRF1, BAG6, LOC100505716, DDRGK1, VPS26C, SCAF8, N4BP2L2, ANAPC15, TUBGCP3, CCDC87, SIDT2, AGPAT1, MICU2, TMX3, CDC23,
DIS3, LIPF, USPL1, CRYZL1, PIK3C3, B3GNT1, TMEM223, FAM76B, CHAMP1, PIGP, SUGT1, SART1, IFT81, MTA2, NDUFV1, SOCS7, UBAC2, GATD1, PRUNE2, SUPT20H, PIGS, NAA20

Set: NCIH2291
disease: adenocarcinoma; non-small cell lung cancer (lung primary) (Cell Line Ontology, CLO_0008070)
